Disease: Facial dysmorphism-immunodeficiency-livedo-short stature syndrome
Species: Homo sapiens
Database: Orphanet rare diseases and associated genes
Description: Facial dysmorphism-immunodeficiency-livedo-short stature syndrome is a rare genetic disease characterized by facial dysmorphism with malar hypoplasia and high forehead, immunodeficiency resulting in recurrent infections, impaired growth (with normal growth hormone production and response) resulting in short stature, and livedo affecting face and extremities. Immunological analyses show low memory B-cell and naïve T cell counts, decreased T cell proliferation, and reduced IgM, IgG2 and IgG4 titers. Patients do not exhibit increased susceptibility to cancer.
Identifier: ORPHA:352712
Parent terms: is a Malformation syndrome with short stature; is a Rare developmental defect with skin/mucosae involvement; is a Genetic malformation syndrome with short stature; is a Syndrome with combined immunodeficiency

Associated genes (1):
- POLE (DNA polymerase epsilon, catalytic subunit): disease-causing germline mutation(s), PMID:23230001
